# response to cholesterol (GO:0070723)

Organism: Mus musculus
Source: miEAA, GO Annotations indirect mature

microRNAs (26):
- mmu-miR-9-5p
- mmu-miR-122-5p
- mmu-miR-196a-5p
- mmu-miR-196b-5p
- mmu-miR-466q
- mmu-miR-425-5p
- mmu-miR-324-3p
- mmu-miR-497b
- mmu-miR-130b-3p
- mmu-miR-467f
- mmu-miR-340-5p
- mmu-miR-329-3p
- mmu-miR-362-3p
- mmu-miR-297a-5p
- mmu-miR-18a-5p
- mmu-miR-541-5p
- mmu-miR-466f-3p
- mmu-miR-669c-3p
- mmu-miR-301b-3p
- mmu-miR-15a-5p
- mmu-miR-140-5p
- mmu-miR-29b-2-5p
- mmu-miR-18b-5p
- mmu-let-7b-5p
- mmu-miR-181b-5p
- mmu-miR-140-3p
